# 3'-phospho-5'-adenylyl sulfate transmembrane transport

Organism: Gallus gallus
Source: Gene Ontology annotations
Aspect: biological process
Evidence codes: IEA electronic annotation

The process in which 3'-phospho-5'-adenylyl sulfate is transported across a membrane.

Genes annotated directly (2):
- SLC35B2 (solute carrier family 35 member B2): involved in, IEA
- SLC35B3 (solute carrier family 35 member B3): involved in, IEA

Identifier: GO:1902559
Synonyms: 3'-phosphoadenosine 5'-phosphosulfate transmembrane transport
Parent terms: is a 3'-phosphoadenosine 5'-phosphosulfate transport; is a purine-containing compound transmembrane transport; is a nucleotide transmembrane transport
